microRNA hsa-miR-155 (MIR155)
Therapeutic Target Database, clinical trial target

Class: Non-coding RNA target

Drugs by highest clinical status
Phase 2: Cobomarsen (inhibitor); MRG-201 (modulator)
